Gene set: mcalpain and friends in cell motility
Species: Homo sapiens
Database: Harmonizome dataset Biocarta Pathways
Link: http://cgap.nci.nih.gov/Pathways/BioCarta/h_mCalpainPathway
Set type: pathway
Association: protein-pathway associations from curated pathways
Measurement: association by literature curation

Genes (30):
ACTA1 CAPN1 CAPN2 CAPNS1 CAST EGF EGFR EZR GRB2 HRAS ITGA1 ITGB1 MAP2K1 MAP2K2 MAPK1 MAPK3 MLC1 MYLK PRKACB PRKACG PRKAR1A PRKAR1B PRKAR2A PRKAR2B PTK2
PXN RAC1 SHC1 SOS1 TLN1
